Set: receptor clustering (GO:0043113)
Species: Caenorhabditis elegans
Database: WormEnrichr library Coexpression Predicted GO Biological Process 2018
Set type: genes predicted for the term from their co-expression with genes already linked to it

Genes (188):
aat-3, acy-1, aex-3, afd-1, ags-3, ajm-1, alg-1, apa-2, apl-1, asd-2, atf-2, atg-2, atgp-1, B0198.3, bicd-1, bug-1, C17H11.6, cam-1, cbp-1, ccb-1, ccep-290, cdh-3, cdh-4, ced-11, ceh-20,
ceh-48, ceh-6, cfi-1, chd-3, che-12, che-2, che-3, clec-78, clip-1, cls-3, cmk-1, coh-1, cpna-5, crb-1, cst-1, cwn-1, daf-19, daf-3, ddr-1, dep-1, dgk-1, dgn-1, dpy-22, dpy-23, dpy-27,
dsh-1, dyf-6, dys-1, eat-16, ebax-1, efn-2, egl-19, egl-2, egl-30, egl-46, elks-1, exc-7, F10E7.9, F14B4.1, F43B10.1, F47G4.4, fmi-1, frm-2, frm-3, ftt-2, gap-2, gei-4, gid-2, gldi-4, glr-1,
gpb-1, grdn-1, gsa-1, hbl-1, hlb-1, hlh-30, hmr-1, hst-3.2, jac-1, jmjd-3.1, jnk-1, jph-1, kin-20, klc-2, kpc-1, lad-2, lam-2, ldb-1, let-526, lgc-39, lgl-1, lim-4, lin-10, lin-14, lin-17,
lin-59, lrch-1, lrk-1, mab-20, madd-2, madd-4, magi-1, mapk-15, mec-8, mig-10, mig-15, mig-6, myrf-2, nab-1, nhr-3, nsy-1, pac-1, pag-3, pha-4, plc-1, plx-2, pros-1, ptp-3, ptrn-1, qui-1,
R09E10.5, rbf-1, rhgf-2, rpm-1, rrc-1, sad-1, sax-3, sdn-1, sem-4, shn-1, slo-1, slt-1, sma-1, sma-9, snf-1, sol-1, spc-1, stn-1, sup-12, sup-26, sup-37, syd-1, syd-2, syg-1, syg-2,
tag-180, tbc-18, ten-1, tln-1, toca-1, ttx-1, twk-11, uig-1, unc-10, unc-112, unc-115, unc-129, unc-13, unc-14, unc-16, unc-18, unc-2, unc-3, unc-33, unc-36, unc-41, unc-44, unc-5, unc-51, unc-53,
unc-6, unc-70, unc-73, unc-79, unc-80, unc-83, unc-86, vab-3, Y67D8C.9, zag-1, zfh-2, zfp-1, zoo-1
